Organism: Homo sapiens
Source: Alliance of Genome Resources disease annotations
Evidence codes: IAGP association of genotype and phenotype

Associated genes (1):
- POMT1 (protein O-mannosyltransferase 1): implicated, IAGP

Disease: autosomal recessive limb-girdle muscular dystrophy type 2K
An autosomal recessive limb-girdle muscular dystrophy that has material basis in homozygous or compound heterozygous mutation in the gene encoding protein O-mannosyltransferase (POMT1).
Identifier: DOID:0110297
Synonyms: autosomal recessive limb-girdle muscular dystrophy 11; LGMD2K; LGMDR11; limb-girdle muscular dystrophy-dystroglycanopathy, type C1; limb-girdle muscular dystrophy-intellectual disability syndrome; limb-girdle muscular dystrophy, type 2K
Parent terms: is a autosomal recessive limb-girdle muscular dystrophy
